GO term: glutamate-5-semialdehyde dehydrogenase (NADP+) activity
Species: Macaca mulatta
Database: Gene Ontology annotations
Description: Catalysis of the reaction: L-glutamate 5-semialdehyde + NADP+ + phosphate = L-glutamyl 5-phosphate + H+ + NADPH.
Identifier: GO:0004350
Synonyms: glutamate-phosphate reductase activity; glutamylphosphate reductase activity
Parent terms: is a oxidoreductase activity, acting on the aldehyde or oxo group of donors, NAD or NADP as acceptor
Aspect: molecular function
Evidence codes: IBA biological aspect of ancestor; IEA electronic annotation

Genes annotated directly (1):
- ALDH18A1 (aldehyde dehydrogenase 18 family member A1): enables, IEA; IBA
